Disease: ectodermal dysplasia 9
Species: Xenopus tropicalis
Database: Alliance of Genome Resources disease annotations
Description: A pure hair and nail ectodermal dysplasia that has material basis in homozygous or compound heterozygous mutation in the HOXC13 gene on chromosome 12q13.13.
Identifier: DOID:0111656
Synonyms: ECTD9; ectodermal dysplasia 9, hair/nail type; HOXC13-related disorder
Parent terms: is a autosomal recessive disease; is a pure hair and nail ectodermal dysplasia
Evidence codes: IEA electronic annotation

Associated genes (1):
- hoxc13 (homeobox C13): implicated via orthology, IEA based on HOXC13 (Hsa)
